# mitochondrial L-carnitine shuttle

Organism: Homo sapiens
Source: HumanCyc, ConsensusPathDB

Genes (6):
CHKB CPT1A CPT1B CPT1C CPT2 CRAT
